Organism: Homo sapiens
Source: CellMarker 2.0
Tissue: Undefined
Condition: Hepatocellular Cancer

Marker genes (1):
- MS4A1 (membrane spanning 4-domains A1): reported as CD20; experiment (PMID 24056784)

Cell type: B cell, Undefined, Hepatocellular Cancer
Cell Ontology: CL:0000236
Papers: Margin-infiltrating CD20(+) B cells display an atypical memory phenotype and correlate with favorable prognosis in hepatocellular carcinoma. Clinical cancer research : an official journal of the American Association for 2013 (PMID 24056784)
